NatB complex
Gallus gallus, Gene Ontology annotations

A conserved complex that catalyzes the transfer of an acetyl group to the N-terminal residue of a protein acceptor molecule that has a Met-Glu, Met-Asp, Met-Asn, or Met-Met N-terminus. In Saccharomyces the complex includes Nat3p and Mdm20p.

Identifier: GO:0031416
Synonyms: N-terminal acetyltransferase B complex
Parent terms: is a N-terminal protein acetyltransferase complex
Aspect: cellular component
Evidence codes: IBA biological aspect of ancestor; IEA electronic annotation

Genes annotated directly (2):
- NAA20 (N(alpha)-acetyltransferase 20, NatB catalytic subunit): part of, IBA; IEA
- NAA25 (N(alpha)-acetyltransferase 25, NatB auxiliary subunit): part of, IBA; IEA
